# MYBL1 (MYB proto-oncogene like 1)

Organism: Homo sapiens
Source: ChEA3 tissue library, breast
Content: genes co-expressed with the factor in samples of this tissue

Co-expressed genes (300):
RSPO2, CD70, INA, RPL39P40, FOXE1, C20orf141, HTR1B, SOWAHD, UAP1, CDCA2, PRKDC, C8orf88, RP11-513O17.1, PURG, ZNF883, GGH, ARMC1, NEMP1, CTSB, CKAP2, CDKN2C, PBK, STAM, GNPDA1, MYH15,
SUZ12, ALCAM, LOXL2, ATP6V1C1, RP11-248C1.4, MEIOB, RBBP4, C4orf46, DEPDC1, SIM1, SUSD5, RP11-611L7.2, ADAM9, CDC25B, SIX1, RNF182, NXPH2, RP11-404P21.9, HSP90AA1, GPC6, OLFM1, RP11-372E1.7, HACD1, ANLN, SLC39A14,
ZNF569, VXN, RP11-79D8.2, XPO7, TPX2, YTHDF3, CUL4B, GAS2L3, DYNC1H1, CTC-512J14.1, GTF3C4, STAC, COPS5, CTSL, C1GALT1C1, POLR1E, ERI1, VCPIP1, RNF2P1, SNX16, CTD-2503O16.1, HEXB, CKS2, PSIP1, CEP55,
ELAVL2, STMN1, AGPAT5, CDCA8, MTFR1, RMI1, TOP2A, ST8SIA2, SMARCA1, ANPEP, RP11-415I12.2, ZIC2, TTK, MAPRE1, KIF4A, ZNF354C, MTERF3, RPL39P38, PIMREG, GBA1, ALPK2, GPR180, CNOT7, DNAJA1, NFYAP1,
STIL, RRAGC, CCDC92B, SCML2, FAM86B2, NUF2, TTI1, TAF2, TMSB10P2, ZBTB5, PHF6, PLPPR3, KCNH1, ANXA5, CCNB1, UBXN2B, CAP2, RAD18, KCNQ5, SMC4, PLAA, C18orf54, CEP85, DRC10, HLTF,
IPO5, MAK16, FAM81A, TOPBP1, PAQR9, RACGAP1, KIF11, HMMR, RC3H2, RP11-187C18.3, ABL2, RP11-578O24.2, NECTIN3, AP2B1, KIF20A, SMC2, OTUD6B, MCM4, PTPRG, HS2ST1, MMGT1, FXR1, NDC1, C5orf34, ELP3,
RP11-730A19.9, CDC23, CSE1L, TCEA1, MRPL15, ARL6IP1, ZMYM1, SACK1D, DPH3, ERCC6L, SPAG5, GTF2H2C_2, CANX, NLN, VIRMA, BPNT2, DIAPH3, RTL9, TRIM60P18, PRUNE2, RP11-318G8.1, LMNB1, AURKA, VBP1, RBL1,
ZW10, NRDC, CDC25C, KIF24, KCTD9, G3BP1, EEF1DP5, MASTL, ENO1, RP11-168A11.4, RP11-535M15.2, STT3B, SLC25A32, SNRNP40, UBE2E1, HYLS1, CNTNAP1, MTMR9, NUDCD1, UBE2V2, TMED5, UHMK1, LARS1, CFL2, THUMPD3,
KIF2C, DLGAP5, FADS2, CENPI, CKAP5, CHCHD4, LAMP2, GTF2E2, PPP2CB, JAK1, STT3A, PTGER4, MAGEB17, DPYSL2, PRIM2, SMU1, RP11-61N20.3, MYOF, PPAT, ASPM, TGS1, RP11-715I4.1, VAMP3, RRS1, RPL39P18,
PHF19, NUP188, ANKRD28, AGTPBP1, AC108463.2, ZNF727, KIF15, ERLIN1, RPL39P36, CTNNAL1, CIBAR1, CIP2A, APLN, CHMP7, INTS9, HMGN2P10, ARHGAP19, PRDX4, MGME1, TOR1B, DDX50, YWHAE, SPIN1, ATP6V1H, MBLAC2,
LYPLA1, DYRK3, GPR158, ALX1, ESCO2, LOX, ATP23, PAFAH1B1, SF3A3, RP11-178L8.1, SACS, USP13, TBX18, IPO11, MFAP2, HMGN2, ABC13-48559800H2.1, FKTN, CATSPERE, EIF3E, MICB, PRPF8, PTK2, HSPA14, RPL39P,
ANP32E, SIGMAR1, PRKCA, UGCG, SPART, CEP170, RUMY2, TTC13, COPRS, MMP16, ACTL6A, ECT2, ERBIN, HSDL2, DCUN1D4, FXYD7, AC023449.2, ZNF420, AAR2, MELK, DDAH1, USP1, APLP1, DNAJC8, TOP3A
